leptin receptor activity
Bos taurus, Gene Ontology annotations

Combining with the fat-cell specific hormone leptin and transmitting the signal from one side of the membrane to the other to initiate a change in cell activity.

Identifier: GO:0038021
Parent terms: is a cytokine receptor activity
Aspect: molecular function
Evidence codes: IEA electronic annotation

Genes annotated directly (1):
- LEPR (leptin receptor): enables, IEA
